Structure: palatal shelf mesenchyme
Species: Mus musculus
Database: Alliance of Genome Resources curated wild-type expression
Identifier: EMAPA:17364
Parent terms: is a oral region mesenchyme; part of palatal shelf
Aspect: anatomical structure

Genes expressed here (212):
- Acvr1: (TS22, RNA in situ) PMID:14729481
- Acvrl1: (TS22, RNA in situ) PMID:14729481
- Adgre1: (TS23, immunohistochemistry) PMID:29164113
- Alpi: (TS23, RNA in situ) PMID:37709732
- Amelx: (TS21, immunohistochemistry) PMID:19097165; (TS23, immunohistochemistry) PMID:19097165; 3 more
- Ankrd11: (TS21, immunohistochemistry) PMID:33996804; (TS22, immunohistochemistry) PMID:33996804; 1 more
- Ano10: (TS22, RNA in situ) PMID:19059364
- Ano3: (TS21, RNA in situ) PMID:19059364; (TS20, RNA in situ) PMID:19059364
- Ano6: (TS21, RNA in situ) PMID:19059364
- Ano8: (TS22, RNA in situ) PMID:19059364; (TS21, RNA in situ) PMID:19059364
- Anp32b: (TS20, immunohistochemistry) PMID:14703996; (TS21, immunohistochemistry) PMID:14703996; 1 more
- Appl2: (TS23, RNA in situ) PMID:21267068
- Aspn: (TS21, immunohistochemistry) PMID:40783019; (TS21, RNA in situ) PMID:40783019; 1 more
- Axin2: (TS23, immunohistochemistry) PMID:22022457; (TS21, RNA in situ) PMID:20981831
- AY074887: (TS21, immunohistochemistry) PMID:16963447; (TS22, RNA in situ) PMID:16963447; 4 more
- Barx1: (TS22, RNA in situ) PMID:17693063; (TS21, RNA in situ) PMID:17693063
- Bcl11b: (TS22, immunohistochemistry) PMID:25511173
- Bglap: (TS23, RNA in situ) PMID:22022457
- Bglap2: (TS23, RNA in situ) PMID:22022457
- Bmp2: (TS23, RNA in situ) PMID:10716617; (TS20, RNA in situ) PMID:12163415; 6 more
- Bmp3: (TS21, RNA in situ) PMID:28731788
- Bmp4: (TS21, RNA in situ) PMID:20727875; (TS21, RNA in situ) PMID:18816854; 7 more
- Bmp5: (TS23, RNA in situ) PMID:10716617; (TS22, RNA in situ) PMID:10716617; 2 more
- Bmpr1a: (TS21, RNA in situ) PMID:21034733; (TS20, RNA in situ) PMID:21034733; 1 more
- Bmpr1b: (TS21, RNA in situ) PMID:21034733; (TS20, RNA in situ) PMID:21034733
- Bnc2: (TS22, knock-in reporter) PMID:19706529
- Boc: (TS20, RNA in situ) PMID:27811357; (TS21, RNA in situ) PMID:27811357
- Cimap3: (TS22, RNA in situ) PMID:25080064; (TS21, RNA in situ) PMID:25080064; 1 more
- Col1a1: (TS22, RNA in situ) PMID:37709732; (TS23, RNA in situ) PMID:37709732; 2 more
- Col1a2: (TS21, immunohistochemistry) PMID:27180663
- Colec10 (collectin sub-family member 10): (TS21, immunohistochemistry) PMID:28301481
- Colec11: (TS21, immunohistochemistry) PMID:21258343
- Creb1: (TS20, immunohistochemistry) PMID:7622577; (TS22, immunohistochemistry) PMID:7622577; 1 more
- Crebbp: (TS20, immunohistochemistry) PMID:11963968; (TS21, immunohistochemistry) PMID:11963968; 1 more
- Ctnnb1: (TS23, immunohistochemistry) PMID:22022457
- Cxcl11: (TS23, immunohistochemistry) PMID:29164113
- Cxcr3: (TS23, immunohistochemistry) PMID:29164113
- Cyp26b1: (TS21, RNA in situ) PMID:22972661; (TS20, RNA in situ) PMID:22972661; 1 more
- Cyria: (TS21, immunohistochemistry) PMID:28232668; (TS22, immunohistochemistry) PMID:28232668; 1 more
- Deup1: (TS23, RNA in situ) PMID:37709732
- Dgcr8: (TS20, RNA in situ) PMID:12705904
- Disp1: (TS21, RNA in situ) PMID:16168717; (TS22, RNA in situ) PMID:16168717
- Dlg1: (TS23, knock-in reporter) PMID:11238884
- Dll1: (TS20, RNA in situ) PMID:11731257
- Dlx4 (distal-less homeobox 4): (TS20, RNA in situ) PMID:25954033
- Dlx5: (TS21, RNA in situ) PMID:19934017
- Dtx1: (TS20, RNA in situ) PMID:11731257
- Dynlrb2: (TS23, RNA in situ) PMID:37709732
- E2f1: (TS21, immunohistochemistry) PMID:28698574
- E2f2: (TS21, immunohistochemistry) PMID:28698574
- E2f3: (TS21, immunohistochemistry) PMID:28698574
- Efna2: (TS21, RNA in situ) PMID:26941654
- Efnb1: (TS21, RNA in situ) PMID:20844017; (TS20, immunohistochemistry) PMID:20844017; 2 more
- Efnb2: (TS21, knock-in reporter) PMID:21539827; (TS22, knock-in reporter) PMID:21539827; 4 more
- Egfl6: (TS22, RNA in situ) PMID:11044626
- Egfr: (TS23, RNA in situ) PMID:21267068
- Ehmt1: (TS22, RNA in situ) PMID:34150743; (TS21, RNA in situ) PMID:34150743; 1 more
- Ehmt2: (TS21, RNA in situ) PMID:34150743; (TS23, RNA in situ) PMID:34150743; 1 more
- Eif3h: (TS21, immunohistochemistry) PMID:38200098
- Ep300: (TS20, immunohistochemistry) PMID:11963968; (TS22, immunohistochemistry) PMID:11963968; 1 more
- Epha1: (TS21, RNA in situ) PMID:26941654; (TS22, RNA in situ) PMID:26941654; 1 more
- Epha3 (Eph receptor A3): (TS23, RNA in situ) PMID:26941654; (TS21, RNA in situ) PMID:25073978; 3 more
- Epha4: (TS21, RNA in situ) PMID:25073978; (TS20, RNA in situ) PMID:25073978; 1 more
- Epha5: (TS22, RNA in situ) PMID:26941654; (TS21, RNA in situ) PMID:26941654
- Epha7: (TS20, immunohistochemistry) PMID:10640695; (TS21, RNA in situ) PMID:25073978; 6 more
- Epha8: (TS22, RNA in situ) PMID:26941654; (TS23, RNA in situ) PMID:26941654; 1 more
- Ephb1: (TS22, RNA in situ) PMID:26941654; (TS21, RNA in situ) PMID:26941654
- Ephb2: (TS22, knock-in reporter) PMID:8947026; (TS20, immunohistochemistry) PMID:19032981; 3 more
- Ephb3: (TS20, immunohistochemistry) PMID:19032981; (TS22, immunohistochemistry) PMID:19032981; 1 more
- Ephb4: (TS21, RNA in situ) PMID:26941654; (TS23, RNA in situ) PMID:26941654; 1 more
- Etv5: (TS22, RNA in situ) PMID:17693063; (TS21, RNA in situ) PMID:17693063
- Fap: (TS23, RNA in situ) PMID:21267068
- Fgf10: (TS21, RNA in situ) PMID:19934017; (TS21, RNA in situ) PMID:22972661; 5 more
- Fgf18: (TS21, RNA in situ) PMID:19000669; (TS22, RNA in situ) PMID:19000669
- Fgf7: (TS21, RNA in situ) PMID:19934017
- Fgf9: (TS22, RNA in situ) PMID:33959039
- Fgfr1: (TS22, RNA in situ) PMID:18191119; (TS22, immunohistochemistry) PMID:26718736; 1 more
- Fgfr2: (TS21, RNA in situ) PMID:20133659
- Flrt2: (TS21, RNA in situ) PMID:19635589
- Foxc2: (TS20, RNA in situ) PMID:9409679
- Foxf1 (forkhead box F1): (TS20, immunohistochemistry) PMID:27180663; (TS22, RNA in situ) PMID:27180663; 5 more
- Foxf2: (TS21, immunohistochemistry) PMID:27180663; (TS20, immunohistochemistry) PMID:27180663; 3 more
- Foxp1: (TS21, RNA in situ) PMID:26969076
- Foxp2: (TS21, RNA in situ) PMID:26969076
- Frem1: (TS21, RNA in situ) PMID:36495293
- Fyttd1 (forty-two-three domain containing 1): (TS23, RNA in situ) PMID:21267068
- Gas1: (TS22, RNA in situ) PMID:16168717; (TS22, RNA in situ) PMID:27811357; 3 more
- Gli1 (GLI-Kruppel family member GLI1): (TS23, RNA in situ) PMID:34353359; (TS23, immunohistochemistry) PMID:22022457; 4 more
- Gli2: (TS21, RNA in situ) PMID:16168717; (TS22, RNA in situ) PMID:16168717
- Gli3: (TS22, RNA in situ) PMID:18816854; (TS22, RNA in situ) PMID:16168717; 2 more
- Gsk3b: (TS20, RNA in situ) PMID:20981831
- H2ax (H2A.X variant histone): (TS21, immunohistochemistry) PMID:35212626
- Hand2: (TS21, RNA in situ) PMID:19341725; (TS20, RNA in situ) PMID:19341725; 1 more
- Has1: (TS22, immunohistochemistry) PMID:23382716
- Has2: (TS22, immunohistochemistry) PMID:23382716
- Has3: (TS22, immunohistochemistry) PMID:23382716; (TS21, immunohistochemistry) PMID:23382716
- Hhip: (TS23, RNA in situ) PMID:34353359; (TS22, RNA in situ) PMID:16168717; 1 more
- Hmox1: (TS23, immunohistochemistry) PMID:29164113
- Hoxa2: (TS22, immunohistochemistry) PMID:26718736; (TS23, immunohistochemistry) PMID:26718736; 1 more
- Hoxc5: (TS21, immunohistochemistry) PMID:26718736
- Ihh: (TS23, RNA in situ) PMID:22022457; (TS22, RNA in situ) PMID:16168717
- Inhba: (TS20, RNA in situ) PMID:7821227
- Irf6: (TS21, RNA in situ) PMID:40113028
- Itgb2 (integrin beta 2): (TS23, immunohistochemistry) PMID:12068957
- Kcnj2: (TS21, RNA in situ) PMID:40783019
- Kdm6b (KDM1 lysine (K)-specific demethylase 6B): (TS21, RNA in situ) PMID:35212626
- Lmnb1: (TS21, immunohistochemistry) PMID:35212626
- Loxl3: (TS22, immunohistochemistry) PMID:26307084; (TS21, immunohistochemistry) PMID:26307084; 2 more
- Lrrc23: (TS23, RNA in situ) PMID:37709732
- Map2k1: (TS21, immunohistochemistry) PMID:18203667
- Map2k2: (TS21, immunohistochemistry) PMID:18203667
- Mapk1: (TS22, immunohistochemistry) PMID:18203667; (TS21, immunohistochemistry) PMID:18203667
- Mapk3: (TS22, immunohistochemistry) PMID:18203667; (TS21, immunohistochemistry) PMID:18203667
- Mef2c: (TS21, RNA in situ) PMID:28731788
- Memo1 (mediator of cell motility 1): (TS21, knock-in reporter) PMID:26746790
- Meox2: (TS21, RNA in situ) PMID:19087265; (TS20, RNA in situ) PMID:19087265; 1 more
- Mir15a: (TS20, RNA in situ) PMID:27471470
- Mir200b: (TS21, RNA in situ) PMID:22261924; (TS21, RT-PCR) PMID:22261924; 1 more
- Mir382: (TS23, RNA in situ) PMID:42378856; (TS22, RNA in situ) PMID:42378856; 1 more
- Mki67: (TS21, immunohistochemistry) PMID:21195053; (TS21, immunohistochemistry) PMID:29218017; 1 more
- Mkx: (TS22, RNA in situ) PMID:16426902; (TS20, RNA in situ) PMID:16426902; 1 more
- Mmp13: (TS21, immunohistochemistry) PMID:10985432; (TS22, immunohistochemistry) PMID:10985432; 1 more
- Mmp2: (TS21, immunohistochemistry) PMID:10985432; (TS20, immunohistochemistry) PMID:10985432; 1 more
- Mmp25: (TS20, RNA in situ) PMID:20809987; (TS21, RNA in situ) PMID:20809987; 6 more
- Mmp3: (TS21, immunohistochemistry) PMID:10985432; (TS20, immunohistochemistry) PMID:10985432; 1 more
- Mmp9: (TS20, immunohistochemistry) PMID:10985432; (TS22, immunohistochemistry) PMID:10985432; 1 more
- Msx1 (msh homeobox 1): (TS21, RNA in situ) PMID:17376812; (TS21, RNA in situ) PMID:20424325; 9 more
- Nog: (TS21, RNA in situ) PMID:19341725; (TS21, immunohistochemistry) PMID:25704602
- Notch3: (TS20, RNA in situ) PMID:11731257
- Nr3c1: (TS21, RNA in situ) PMID:8071426; (TS23, RNA in situ) PMID:8071426; 8 more
- Nsd2: (TS21, immunohistochemistry) PMID:25677622; (TS20, immunohistochemistry) PMID:25677622; 1 more
- Ntn1: (TS21, immunohistochemistry) PMID:25704602
- Odr4: (TS23, RNA in situ) PMID:21267068
- Osr1: (TS21, RNA in situ) PMID:19389375; (TS21, RNA in situ) PMID:17376812
- Osr2: (TS22, RNA in situ) PMID:11520675; (TS21, RNA in situ) PMID:20981831; 1 more
- Pax9: (TS21, immunohistochemistry) PMID:20123092; (TS21, RNA in situ) PMID:17376812; 1 more
- Pbx1: (TS21, immunohistochemistry) PMID:11118899
- Pcna: (TS21, immunohistochemistry) PMID:26718736; (TS22, immunohistochemistry) PMID:26718736
- Pdgfa: (TS22, immunohistochemistry) PMID:7649812; (TS20, immunohistochemistry) PMID:7649812; 1 more
- Pdgfra: (TS23, immunohistochemistry) PMID:7649812; (TS21, immunohistochemistry) PMID:7649812; 1 more
- Pik3r1: (TS21, immunohistochemistry) PMID:18203667; (TS22, immunohistochemistry) PMID:18203667
- Pkdcc: (TS22, knock-in reporter) PMID:19465597
- Prickle1: (TS21, RNA in situ) PMID:24689077
- Prrx1: (TS21, RNA in situ) PMID:40783019
- Ptch1: (TS23, immunohistochemistry) PMID:22022457; (TS23, RNA in situ) PMID:19394325; 11 more
- Ptch2 (patched 2): (TS21, RNA in situ) PMID:16168717; (TS22, RNA in situ) PMID:16168717
- Pten: (TS21, immunohistochemistry) PMID:18203667; (TS23, immunohistochemistry) PMID:18203667; 1 more
- Rab23: (TS21, RNA in situ) PMID:16168717; (TS22, RNA in situ) PMID:16168717
- Rad54b: (TS22, immunohistochemistry) PMID:28232668; (TS23, immunohistochemistry) PMID:28232668
- Rb1: (TS20, immunohistochemistry) PMID:12627794; (TS21, immunohistochemistry) PMID:12627794; 1 more
- Rbbp6: (TS21, immunohistochemistry) PMID:38200098
- Rbl1: (TS20, immunohistochemistry) PMID:12627794; (TS21, immunohistochemistry) PMID:12627794; 1 more
- Rbl2 (RB transcriptional corepressor like 2): (TS21, immunohistochemistry) PMID:12627794; (TS20, immunohistochemistry) PMID:12627794; 1 more
- Rdh10: (TS22, RNA in situ) PMID:17849458
- Rere (arginine glutamic acid dipeptide (RE) repeats): (TS21, immunohistochemistry) PMID:33772547
- Runx2: (TS22, RNA in situ) PMID:37709732; (TS21, immunohistochemistry) PMID:35212626; 3 more
- Satb2: (TS20, RNA in situ) PMID:21089028; (TS22, RNA in situ) PMID:21089028; 1 more
- Sema3a (sema domain, immunoglobulin domain (Ig), short basic domain, secreted, (semaphorin) 3A): (TS21, RNA in situ) PMID:28731788
- Sema3d: (TS21, RNA in situ) PMID:28731788
- Sema3e: (TS21, RNA in situ) PMID:28731788
- Sfi1: (TS23, RNA in situ) PMID:21267068
- Sfrp2: (TS22, RNA in situ) PMID:9853965
- Shh: (TS22, RNA in situ) PMID:16168717
- Shox2: (TS22, RNA in situ) PMID:19087265; (TS21, RNA in situ) PMID:20727875; 2 more
- Six2: (TS21, immunohistochemistry) PMID:31765609; (TS21, immunohistochemistry) PMID:29218017; 6 more
- Smad1: (TS21, immunohistochemistry) PMID:20727875; (TS21, immunohistochemistry) PMID:19934017; 1 more
- Smad2 (SMAD family member 2): (TS22, immunohistochemistry) PMID:14729481
- Smad5: (TS21, immunohistochemistry) PMID:20727875; (TS21, immunohistochemistry) PMID:19934017; 1 more
- Smad9: (TS21, immunohistochemistry) PMID:20727875; (TS21, immunohistochemistry) PMID:19934017; 1 more
- Smo: (TS22, RNA in situ) PMID:16168717; (TS21, RNA in situ) PMID:16168717
- Snai1: (TS22, RNA in situ) PMID:14697364; (TS22, RNA in situ) PMID:17376812; 3 more
- Snai2: (TS22, knock-in reporter) PMID:17376812
- Sost: (TS22, RNA in situ) PMID:37709732; (TS23, RNA in situ) PMID:37709732
- Sox11: (TS20, RNA in situ) PMID:27241892; (TS22, RNA in situ) PMID:18403418; 1 more
- Sox12: (TS22, RNA in situ) PMID:18403418
- Sox17: (TS20, RNA in situ) PMID:27241892; (TS21, RNA in situ) PMID:27241892; 1 more
- Sox18: (TS20, RNA in situ) PMID:27241892; (TS22, RNA in situ) PMID:27241892; 1 more
- Sox4: (TS20, RNA in situ) PMID:27241892; (TS21, RNA in situ) PMID:27241892; 1 more
- Sox5: (TS21, RNA in situ) PMID:27241892; (TS22, RNA in situ) PMID:27241892
- Sox6: (TS21, RNA in situ) PMID:28731788
- Sox7: (TS22, RNA in situ) PMID:27241892; (TS21, RNA in situ) PMID:27241892; 1 more
- Sox9: (TS22, RNA in situ) PMID:27241892; (TS21, RNA in situ) PMID:18948417; 1 more
- Sp7: (TS21, RNA in situ) PMID:28731788
- Sparc (secreted acidic cysteine rich glycoprotein): (TS22, RNA in situ) PMID:37709732; (TS23, RNA in situ) PMID:37709732
- Spry2: (TS23, immunohistochemistry) PMID:21195053; (TS21, RNA in situ) PMID:17693063; 2 more
- Srsf1: (TS21, immunohistochemistry) PMID:38200098
- Stat3: (TS21, immunohistochemistry) PMID:37846594; (TS22, immunohistochemistry) PMID:37846594; 1 more
- Sult2a1: (TS20, RNA in situ) PMID:30452639
- Sumo1: (TS21, knock-in reporter) PMID:16990542
- Tbx22: (TS21, RNA in situ) PMID:19087265; (TS21, RNA in situ) PMID:17693063; 6 more
- Tfdp1: (TS21, RT-PCR) PMID:35212626; (TS21, immunohistochemistry) PMID:35212626
- Tgfb1 (transforming growth factor, beta 1): (TS22, immunohistochemistry) PMID:9839358; (TS23, immunohistochemistry) PMID:14697364; 3 more
- Tgfb2: (TS23, RNA in situ) PMID:2401212; (TS23, RNA in situ) PMID:8916368; 5 more
- Tgfb3: (TS22, immunohistochemistry) PMID:9839358; (TS21, immunohistochemistry) PMID:9839358; 1 more
- Tgfbr1: (TS23, immunohistochemistry) PMID:10949049; (TS22, RNA in situ) PMID:14729481; 2 more
- Tgfbr2: (TS21, immunohistochemistry) PMID:7641785; (TS22, immunohistochemistry) PMID:7641785
- Tgfbr3: (TS23, immunohistochemistry) PMID:10949049
- Thbs2: (TS21, immunohistochemistry) PMID:10669089
- Timp1: (TS20, immunohistochemistry) PMID:10985432; (TS22, immunohistochemistry) PMID:10985432; 1 more
- Timp2 (tissue inhibitor of metalloproteinase 2): (TS21, immunohistochemistry) PMID:10985432; (TS22, immunohistochemistry) PMID:10985432; 1 more
- Timp3: (TS20, immunohistochemistry) PMID:10985432; (TS22, immunohistochemistry) PMID:10985432; 1 more
- Tmem26: (TS21, RNA in situ) PMID:21980401; (TS20, RNA in situ) PMID:21980401; 1 more
- Tnc (tenascin C): (TS23, immunohistochemistry) PMID:32581832; (TS21, immunohistochemistry) PMID:32581832; 1 more
- Trp53: (TS21, RT-PCR) PMID:35212626; (TS21, RNA in situ) PMID:35212626
- Twist1: (TS21, immunohistochemistry) PMID:18697225
- Wiz: (TS22, immunohistochemistry) PMID:34150743; (TS21, RNA in situ) PMID:34150743; 1 more
- Wnt16: (TS20, RNA in situ) PMID:19598129; (TS22, RNA in situ) PMID:19598129; 1 more
- Wnt2: (TS21, RNA in situ) PMID:19598129; (TS22, RNA in situ) PMID:19598129
- Wnt5a: (TS21, RNA in situ) PMID:24689077; (TS21, RNA in situ) PMID:19608221; 1 more
- Wnt9b (WNT family member 9B): (TS23, RNA in situ) PMID:22022457
- Zeb1 (zinc finger E-box binding homeobox 1): (TS22, immunohistochemistry) PMID:14643678; (TS21, immunohistochemistry) PMID:14643678; 8 more
- Zeb2: (TS22, RT-PCR) PMID:22261924; (TS21, RNA in situ) PMID:22350174; 4 more
